Organism: Homo sapiens
Source: Harmonizome dataset PFOCR Pathway Figure Associations 2024
Set type: pathway
Association: protein-pathway associations extracted from figures in published literature
Measurement: association by literature curation

Genes (18):
CASP3, FOS, TRAF1, JUN, TNF, TAB1, MT-CO2, CD40, MYD88, FADD, TRAF3, TRADD, TRAF6, CASP9, CASP7, CASP6, CASP8, CAD

Set: PMC2833108__F7
TNFSFR and NFKB signaling activation during macrophage activation: CpG late responses (Pathway Figure Optical Character Recognition, )
Study: PMC2833108
Link: https://pfocr.wikipathways.org/figures/PMC2833108__F7.html
